Organism: Rattus norvegicus
Source: Gene Ontology annotations
Aspect: biological process
Evidence codes: IBA biological aspect of ancestor; IDA direct assay; IEA electronic annotation; IMP mutant phenotype; ISO sequence orthology; ISS sequence or structural similarity

Genes annotated directly (12):
- Gria2: involved in, IDA PMID:10856222; IDA PMID:11100149
- Entrep1 (endosomal transmembrane epsin interactor 1): acts upstream of, ISO
- Hgs (hepatocyte growth factor-regulated tyrosine kinase substrate): involved in, IBA
- Dnm2 (dynamin 2): involved in, IBA; ISO
- Ramp1: involved in, IDA PMID:15613468; IBA; ISO
- Grip1: involved in, IDA PMID:10856222
- Dnm1 (dynamin 1): involved in, IMP PMID:11100149
- Ramp3: involved in, IBA; ISO
- Gria1: involved in, IDA PMID:11100149; ISO
- Ptger3: involved in, IMP PMID:15937517
- Ramp2: involved in, IDA PMID:15613468; IBA; ISO
- Nedd4 (NEDD4 E3 ubiquitin protein ligase): involved in, IBA; ISO

Genes annotated directly: involved in, ISO (21):
Lrp1, Ghr, Rab5al1, Grk4, Picalm, Cltc, Adm, Calca, Ralb, Rab5a, Lilrb4, Grk3, Scyl2, Calcrl, Itgb2, Ldlrap1, Arrb2, Grk2, Grb2, Cxcr2, Cxcr1

Genes annotated directly: involved in, IEA; ISO (4):
- Rala (RAS like proto-oncogene A)
- Ap2m1 (adaptor related protein complex 2 subunit mu 1)
- Itch (itchy E3 ubiquitin protein ligase)
- Snca (synuclein alpha)

Genes annotated directly: involved in, ISS; ISO (8):
Syk Cd36 Cd36l1 Itgb1 LOC134486712 Cd81 Cav1 Fcer1g

Genes annotated directly: acts upstream of or within, ISO (4):
- Ache (acetylcholinesterase)
- Ulk1 (unc-51 like autophagy activating kinase 1)
- Ezr (ezrin)
- Cntn2 (contactin 2)

Genes annotated directly: involved in, ISS; IEA; ISO (5):
Ackr3 Cd9 Rab31 Snx1 Tfrc

Shown not to apply (1):
- Ghr : involved in, ISO

Further genes annotated to more specific terms (19):
Ap2b1, Ap2s1, Ap3m1, Arrb1, Caly, Cav3, Ceacam1, Drd2, Drd3, ENSRNOG00000063241, Eps15, Gtf2h2, Lmbrd1, Myo6, Pld2, Rab11fip5, Sag, Sh3glb2, Tmub1

GO term: receptor internalization
A receptor-mediated endocytosis process that results in the movement of receptors from the plasma membrane to the inside of the cell. The process begins when cell surface receptors are monoubiquitinated following ligand-induced activation. Receptors are subsequently taken up into endocytic vesicles from where they are either targeted to the lysosome or vacuole for degradation or recycled back to the plasma membrane.
Identifier: GO:0031623
Parent terms: is a receptor-mediated endocytosis
Child terms with annotated genes: G protein-coupled receptor internalization (14); regulation of signal transduction by receptor internalization (1); insulin receptor internalization (3); neurotransmitter receptor internalization (12)
